Organism: Rattus norvegicus
Source: Rat Genome Database disease ontology annotations
Evidence codes: ISO sequence orthology

Genes annotated directly (31):
- Adipoq (adiponectin, C1Q and collagen domain containing): ISO PMID:19725899
- Alb (albumin): ISO from CTD PMID:19389874
- Alox5ap (arachidonate 5-lipoxygenase activating protein): ISO PMID:19364335
- Cat (catalase): ISO PMID:20493834
- Ccl2 (C-C motif chemokine ligand 2): ISO PMID:9865755
- Ccr2 (C-C motif chemokine receptor 2): ISO PMID:17982926
- Ccr5 (C-C motif chemokine receptor 5): ISO PMID:17982926
- Cd40 (CD40 molecule): ISO PMID:20226305
- Cd86 (CD86 molecule): ISO PMID:17088138
- Chia (chitinase, acidic): ISO PMID:20422678
- Egr1 (early growth response 1): ISO PMID:19833116
- F2rl1 (F2R like trypsin receptor 1): ISO PMID:17727088
- Gstp1 (glutathione S-transferase pi 1): susceptibility, ISO PMID:17181111
- Hmox1 (heme oxygenase 1): ISO PMID:16540907
- Icam1 (intercellular adhesion molecule 1): ISO PMID:19047814; ISO PMID:19968652
- Ifngr1 (interferon gamma receptor 1): ISO PMID:12851715
- Il13 (interleukin 13): ISO PMID:8520776
- Il17a (interleukin 17A): severity, ISO PMID:19226302
- Il18 (interleukin 18): susceptibility, ISO PMID:16406079
- Il1a (interleukin 1 alpha): ISO PMID:14533660
- Il1r1 (interleukin 1 receptor type 1): ISO PMID:18637763
- Il2 (interleukin 2): ISO PMID:17608155
- Il4 (interleukin 4): ISO PMID:21171297; ISO PMID:9237816 | treatment, ISO PMID:15329007
- Il5 (interleukin 5): ISO PMID:22186238
- Mmp2 (matrix metallopeptidase 2): ISO PMID:19786210
- Mmp9 (matrix metallopeptidase 9): ISO PMID:19786210
- Nos3 (nitric oxide synthase 3): ISO PMID:18086269
- Nr3c1 (nuclear receptor subfamily 3, group C, member 1): ISO PMID:20185258
- Pparg (peroxisome proliferator-activated receptor gamma): ISO PMID:17116814
- Ptgs1 (prostaglandin-endoperoxide synthase 1): ISO PMID:19364335
- Tbxa2r (thromboxane A2 receptor): treatment, ISO PMID:15247523

Disease: Perennial Allergic Rhinitis
Inflammation of the mucous membrane of the nose similar to that found in hay fever except that symptoms persist throughout the year. The causes are usually air-borne allergens, particularly dusts, feathers, molds, animal fur, etc.
Identifier: DOID:9003657
Synonyms: nonseasonal allergic rhinitis
Parent terms: is a allergic rhinitis
